Organism: Homo sapiens
Source: Harmonizome dataset GeneRIF Biological Term Annotations
Set type: biological term
Association: gene-biological term associations from literature-supported statements describing functions of genes
Measurement: association by literature curation

Genes (14):
CASP4, CASP6, CASP8, CASP9, CHEK1, CUX1, CYTIP, GOLGB1, GZMB, IFNG, PRM1, PRM2, SNX27, TNFSF10

Gene list: casp
